Naxos disease
Homo sapiens, Orphanet rare diseases and associated genes

A rare arrhythmogenic right ventricular cardiomyopathy (ARVC) and a cutaneous phenotype, characterized by peculiar woolly hair and palmoplantar keratoderma.

Identifier: ORPHA:34217
Parent terms: is a Inherited arrhythmogenic cardiomyopathy; is a Autosomal recessive disease with diffuse palmoplantar keratoderma as a major feature; is a Syndrome with woolly hair

Associated genes (1):
- JUP (junction plakoglobin): disease-causing germline mutation(s), PMID:20301310
